Benign adult familial myoclonic epilepsy ORPHA:86814
Homo sapiens, Enrichr library Orphanet Augmented 2021

Set type: genes associated with a disease
Resource: http://www.orphadata.org/

Genes (106):
- RGS8 (regulator of G protein signaling 8)
- PLP1 (proteolipid protein 1)
- KCNQ2 (potassium voltage-gated channel subfamily Q member 2)
- PCDH8 (protocadherin 8)
- TTBK1 (tau tubulin kinase 1)
- PSD2 (pleckstrin and Sec7 domain containing 2)
- ADGRA1 (adhesion G protein-coupled receptor A1)
- ACTL6B (actin like 6B)
- SEPTIN3 (septin 3)
- ADCY8 (adenylate cyclase 8)
- SYT4 (synaptotagmin 4)
- MAP2 (microtubule associated protein 2)
- SULT4A1 (sulfotransferase family 4A member 1)
- CTNND2 (catenin delta 2)
- GDAP1L1 (ganglioside induced differentiation associated protein 1 like 1)
- CNTN2 (contactin 2)
- NDRG4 (NDRG family member 4)
- KCNJ9 (potassium inwardly rectifying channel subfamily J member 9)
- CSRNP3 (cysteine and serine rich nuclear protein 3)
- AMER2 (APC membrane recruitment protein 2)
- ADGRL3 (adhesion G protein-coupled receptor L3)
- ELAVL3 (ELAV like RNA binding protein 3)
- SRRM4 (serine/arginine repetitive matrix 4)
- KCNC1 (potassium voltage-gated channel subfamily C member 1)
- PTPRZ1 (protein tyrosine phosphatase receptor type Z1)
- CLVS2 (clavesin 2)
- TCEAL5 (transcription elongation factor A like 5)
- LINGO1 (leucine rich repeat and Ig domain containing 1)
- TCEAL2 (transcription elongation factor A like 2)
- PPFIA2 (PPFI scaffold protein A2)
- KIF5C (kinesin family member 5C)
- KIF1B (kinesin family member 1B)
- RIMS4 (regulating synaptic membrane exocytosis 4)
- SHISA6 (shisa family member 6)
- GRIA4 (glutamate ionotropic receptor AMPA type subunit 4)
- KIF1A (kinesin family member 1A)
- ASTN1 (astrotactin 1)
- DLG2 (discs large MAGUK scaffold protein 2)
- MMD2 (monocyte to macrophage differentiation associated 2)
- ATRNL1 (attractin like 1)
- GRID2 (glutamate ionotropic receptor delta type subunit 2)
- ERC2 (ELKS/RAB6-interacting/CAST family member 2)
- LRRTM1 (leucine rich repeat transmembrane neuronal 1)
- FUT9 (fucosyltransferase 9)
- SAMD12 (sterile alpha motif domain containing 12)
- TMEM132B (transmembrane protein 132B)
- ST8SIA3 (ST8 alpha-N-acetyl-neuraminide alpha-2,8-sialyltransferase 3)
- PAK5 (p21 (RAC1) activated kinase 5)
- GRIA2 (glutamate ionotropic receptor AMPA type subunit 2)
- ADCYAP1R1 (ADCYAP receptor type I)
- ABI2 (abl interactor 2)
- CTNNA2 (catenin alpha 2)
- DCLK1 (doublecortin like kinase 1)
- CADPS (calcium dependent secretion activator)
- VSTM2A (V-set and transmembrane domain containing 2A)
- TMEM151B (transmembrane protein 151B)
- JPH3 (junctophilin 3)
- SNAP91 (synaptosome associated protein 91)
- ZDHHC22 (zDHHC palmitoyltransferase 22)
- SYNPR (synaptoporin)
- LRRTM3 (leucine rich repeat transmembrane neuronal 3)
- NXPH1 (neurexophilin 1)
- PTPN5 (protein tyrosine phosphatase non-receptor type 5)
- CELF3 (CUGBP Elav-like family member 3)
- CHRNA4 (cholinergic receptor nicotinic alpha 4 subunit)
- SLC8A2 (solute carrier family 8 member A2)
- BSN (bassoon presynaptic cytomatrix protein)
- RBFOX1 (RNA binding fox-1 homolog 1)
- GRIK3 (glutamate ionotropic receptor kainate type subunit 3)
- MAPK10 (mitogen-activated protein kinase 10)
- MAPK4 (mitogen-activated protein kinase 4)
- GRM3 (glutamate metabotropic receptor 3)
- CCDC177 (coiled-coil domain containing 177)
- CACNA1B (calcium voltage-gated channel subunit alpha1 B)
- HRH3 (histamine receptor H3)
- STMN4 (stathmin 4)
- UNC5D (unc-5 netrin receptor D)
- NRG3 (neuregulin 3)
- GAP43 (growth associated protein 43)
- MARCHF6 (membrane associated ring-CH-type finger 6)
- GALNT17 (polypeptide N-acetylgalactosaminyltransferase 17)
- LRRC4C (leucine rich repeat containing 4C)
- SEMA5B (semaphorin 5B)
- NCAN (neurocan)
- TMEM179 (transmembrane protein 179)
- SH3GL2 (SH3 domain containing GRB2 like 2, endophilin A1)
- YEATS2 (YEATS domain containing 2)
- PCDH19 (protocadherin 19)
- ADRA2B (adrenoceptor alpha 2B)
- BRINP2 (BMP/retinoic acid inducible neural specific 2)
- ADCY1 (adenylate cyclase 1)
- NRXN1 (neurexin 1)
- PTPRT (protein tyrosine phosphatase receptor type T)
- OPCML (opioid binding protein/cell adhesion molecule like)
- ABCC8 (ATP binding cassette subfamily C member 8)
- SLITRK1 (SLIT and NTRK like family member 1)
- CNTFR (ciliary neurotrophic factor receptor)
- SRCIN1 (SRC kinase signaling inhibitor 1)
- IGSF21 (immunoglobin superfamily member 21)
- SCRT1 (scratch family transcriptional repressor 1)
- BRINP1 (BMP/retinoic acid inducible neural specific 1)
- ADCY5 (adenylate cyclase 5)
- NSG2 (neuronal vesicle trafficking associated 2)
- NLGN4X (neuroligin 4 X-linked)
- SYT1 (synaptotagmin 1)
- LRRC3B (leucine rich repeat containing 3B)
